Organism: Homo sapiens
Source: Rat Genome Database disease ontology annotations
Evidence codes: IAGP association of genotype and phenotype

Genes annotated directly (2):
- PIK3CA (phosphatidylinositol-4,5-bisphosphate 3-kinase catalytic subunit alpha): IAGP from ClinVar
- RASA1 (RAS p21 protein activator 1): IAGP from ClinVar; IAGP from OMIM; IAGP from ClinVar PMID:22200646; 3 more

Disease: Capillary Malformation-Arteriovenous Malformation 1
Identifier: DOID:9008640
Synonyms: CMAVM1
Parent terms: is a Capillary Malformation-Arteriovenous Malformation
